Organism: Homo sapiens
Source: Harmonizome dataset GO Biological Process Annotations
Set type: biological process
Association: gene-biological process associations from curated gene annotations
Measurement: association by literature curation

Genes (23):
- GDPD5 (glycerophosphodiester phosphodiesterase domain containing 5)
- ZC4H2 (zinc finger C4H2-type containing)
- ISL1 (ISL LIM homeobox 1)
- NKX2-2 (NK2 homeobox 2)
- LBX1 (ladybird homeobox 1)
- GBX1 (gastrulation brain homeobox 1)
- PHOX2A (paired like homeobox 2A)
- DYNC2H1 (dynein cytoplasmic 2 heavy chain 1)
- LMO4 (LIM domain only 4)
- CACNA1A (calcium voltage-gated channel subunit alpha1 A)
- ISL2 (ISL LIM homeobox 2)
- DICER1 (dicer 1, ribonuclease III)
- TCTN1 (tectonic family member 1)
- SOX4 (SRY-box transcription factor 4)
- IFT172 (intraflagellar transport 172)
- MDGA2 (MAM domain containing glycosylphosphatidylinositol anchor 2)
- CLN8 (CLN8 transmembrane ER and ERGIC protein)
- OLIG2 (oligodendrocyte transcription factor 2)
- GIGYF2 (GRB10 interacting GYF protein 2)
- SHH (sonic hedgehog signaling molecule)
- ABT1 (activator of basal transcription 1)
- TBX20 (T-box transcription factor 20)
- PTCH1 (patched 1)

Gene set: spinal cord motor neuron differentiation
The process in which neuroepithelial cells in the ventral neural tube acquire specialized structural and/or functional features of motor neurons. Motor neurons innervate an effector (muscle or glandular) tissue and are responsible for transmission of motor impulses from the brain to the periphery. Differentiation includes the processes involved in commitment of a cell to a specific fate. (Gene Ontology, GO_0021522)
Link: http://amigo.geneontology.org/amigo/term/GO:0021522
